Difficulty Chewing
Homo sapiens, Harmonizome dataset DisGeNET Gene-Phenotype Associations

Link: https://www.disgenet.org/browser/0/1/0/C0239043
Set type: phenotype
Association: gene-phenotype associations curated from genetic association studies
Measurement: genetic association by data aggregation from genome-wide association and other genetic association studies

Genes (14):
- LAMB2 (laminin subunit beta 2)
- FARS2 (phenylalanyl-tRNA synthetase 2, mitochondrial)
- LAMA2 (laminin subunit alpha 2)
- TP63 (tumor protein p63)
- COLQ (collagen like tail subunit of asymmetric acetylcholinesterase)
- ALS2 (alsin Rho guanine nucleotide exchange factor ALS2)
- MSX1 (msh homeobox 1)
- ADSS1 (adenylosuccinate synthase 1)
- IRF6 (interferon regulatory factor 6)
- NECTIN1 (nectin cell adhesion molecule 1)
- TUBB3 (tubulin beta 3 class III)
- GNAI3 (G protein subunit alpha i3)
- ADNP (activity dependent neuroprotector homeobox)
- PTPN22 (protein tyrosine phosphatase non-receptor type 22)
